Organism: Caenorhabditis elegans
Source: WormBase phenotype annotations

Genes whose perturbation gives this phenotype (7):
- apo-2: (allele) WBPaper00003469
- apo-4: (allele) WBPaper00003469
- mlc-4 (Myosin regulatory light chain): (RNAi) WBPaper00003624
- zyg-8 (Serine/threonine-protein kinase zyg-8): (allele) WBPaper00003469
- klp-7 (Kinesin-like protein): (RNAi) WBPaper00045180
- let-771: (allele) WBPaper00003469
- apo-3: (allele) WBPaper00003469

Further genes annotated to more specific terms (80):
- cdl-1 (Histone RNA hairpin-binding protein)
- cyb-3 (G2/mitotic-specific cyclin-B3)
- mom-5 (Protein mom-5)
- cyp-31A2 (CYtochrome P450 family)
- ran-1 (GTP-binding nuclear protein ran-1)
- taf-5 (Transcription initiation factor TFIID subunit 5)
- zyg-9 (Zygote defective protein 9)
- rfc-3 (Replication factor C subunit 3)
- ect-2 (Protein ECT2)
- rpn-3 (26S proteasome non-ATPase regulatory subunit 3)
- pfd-6 (putative prefoldin subunit 6)
- rpn-9 (26S proteasome non-ATPase regulatory subunit 13)
- cdc-42 (Cell division control protein 42 homolog)
- knl-2 (Kinetochore null protein 2)
- pas-3 (Proteasome subunit alpha type-4)
- par-5 (14-3-3 domain-containing protein;14-3-3-like protein 1)
- mig-5 (Segment polarity protein dishevelled homolog mig-5)
- dyrb-1 (Dynein light chain roadblock)
- lrr-1 (PIF1/LRR1 pleckstrin homology domain-containing protein)
- skr-2 (Skp1-related protein)
- use-1 (Vesicle transport protein USE1)
- cye-1 (G1/S-specific cyclin-E)
- mex-6 (Zinc finger protein mex-6)
- dnc-2 (putative dynactin subunit 2)
- tbg-1 (Tubulin gamma chain)
- gpa-16 (Guanine nucleotide-binding protein alpha-16 subunit)
- rnr-2 (Ribonucleoside-diphosphate reductase small chain)
- tost-1 (Protein tost-1)
- gpr-2 (G-protein regulator 2)
- dnc-1 (Dynactin subunit 1;Dynein associated protein domain-containing protein)
- atad-3 (ATPase family AAA domain-containing protein 3)
- T10B5.3 (Small-subunit processome Utp12 domain-containing protein;Utp12 domain-containing protein)
- aos-1 (SUMO-activating enzyme subunit aos-1)
- par-3 (PDZ domain-containing protein;Partitioning defective protein 3)
- smc-4 (Structural maintenance of chromosomes protein 4)
- K07C11.11 (ncRNA)
- mat-1 (Cell division cycle protein 27 homolog)
- aspm-1 (Calponin-homology (CH) domain-containing protein)
- T04A8.7 (1,4-alpha-glucan branching enzyme)
- gpr-1 (G-protein regulator 1)
- ekl-1 (Tudor domain-containing protein)
- knl-3 (Kinetochore NuLl)
- zyg-11 (Early embryogenesis protein zyg-11)
- eftu-2 (Tr-type G domain-containing protein)
- wdr-20 (WD repeat-containing protein 20 homolog;WD_REPEATS_REGION domain-containing protein)
- klp-18 (Kinesin motor domain-containing protein)
- dyn-1 (Dynamin)
- dsh-2 (DiSHevelled related)
- ran-3 (Regulator of chromosome condensation)
- src-1 (Tyrosine protein-kinase src-1)
- ZK1127.5 (putative RNA 3'-terminal phosphate cyclase-like protein)
- spd-5 (Spindle-defective protein 5)
- Y18D10A.29 (ncRNA)
- mbk-2 (Dual specificity tyrosine-phosphorylation-regulated kinase mbk-2)
- par-2 (RING-type domain-containing protein)
- npp-1 (Nucleoporin Nup54 alpha-helical domain-containing protein)
- him-10 (Kinetochore protein Nuf2 homolog)
- let-99 (Protein let-99)
- pid-3 (Protein pid-3)
- ptr-2 (SSD domain-containing protein)
- goa-1 (Guanine nucleotide-binding protein G(o) subunit alpha)
- par-1 (Serine/threonine-protein kinase par-1)
- tbb-2 (Tubulin beta-2 chain)
- rsa-1 (Serine/threonine-protein phosphatase 2A regulatory subunit rsa-1)
- cyk-4 (Rac GTPase-activating protein 1)
- mel-26 (Protein maternal effect lethal 26;Protein roadkill)
- fzy-1 (WD repeat-containing protein fzy-1)
- lin-5 (Spindle apparatus protein lin-5)
- cpsf-4 (Cleavage and polyadenylation specificity factor subunit 4)
- dli-1 (Dynein light intermediate chain)
- zen-4 (Kinesin-like protein)
- gsk-3 (Glycogen synthase kinase-3)
- rpt-6 (26S proteasome regulatory subunit 8)
- ubc-12 (NEDD8-conjugating enzyme ubc-12)
- air-1 (Aurora kinase)
- mom-2 (Protein mom-2)
- rho-1 (Ras-like GTP-binding protein rhoA)
- puf-3 (PUM-HD domain-containing protein)
- skr-1 (Skp1-related protein)
- cpsf-2 (putative cleavage and polyadenylation specificity factor subunit 2)

Phenotype: spindle position variant
Any variation in the placement of the array of microtubules and associated molecules that form between opposite poles of a eukaryotic cell during mitosis or meiosis compared to control.
Identifier: WBPhenotype:0002416
Parent terms: is a spindle variant
Child terms with annotated genes: spindle position defective early emb (62); spindle rotation variant (38)
